Tor complexes (TOR)
Drosophila melanogaster, FlyBase gene groups

Identifier: FBgg0000911
Child terms with annotated genes: Torc2 complex (TORC2) (4); Torc1 complex (TORC1) (2)

Torc2 complex (TORC2) (4):
Lst8 mTor rictor Sin1

Torc1 complex (TORC1) (2):
raptor mTor
